Organism: Homo sapiens
Source: Harmonizome dataset Roadmap Epigenomics Histone Modification Site Profiles (part 2 of 2)
Set type: histone modification site profile
Association: gene-histone modification site profile associations by modification of histone near gene in cell or tissue
Measurement: histone DNA-binding by ChIP-seq

Genes, continued:
MRPL36, MRPL38, MRPL39, MRPL4, MRPL41, MRPL45, MRPL45P2, MRPL47, MRPL50, MRPL55, MRPL58, MRPL9, MRPS11, MRPS12, MRPS15, MRPS17, MRPS2, MRPS21, MRPS25, MRPS27, MRPS35, MRPS7, MRPS9, MRRF, MS4A10,
MS4A8, MSANTD4, MSH2, MSH3, MSL3B, MSMO1, MSRA, MSRB2, MSRB3, MST1, MST1R, MSTO1, MSX1, MT1E, MT1H, MT2A, MTA2, MTA3, MTCL1, MTCP1, MTERF1, MTERF4, MTF1, MTF2, MTFR2,
MTG2, MTHFD1, MTHFD1L, MTHFD2L, MTHFS, MTHFSD, MTMR1, MTMR12, MTMR14, MTMR8, MTMR9, MTNAP1, MTRES1, MTREX, MTRF1, MTX1, MTX2, MTX3, MUC12, MUC2, MUM1, MVB12A, MVD, MVK, MX1,
MX2, MXD1, MYCBP, MYCBP2, MYCNOS, MYDGF, MYH10, MYH7B, MYL11, MYNN, MYO1E, MYO1F, MYO5A, MYPOP, MZT1, MZT2A, MZT2B, N4BP2, NAA10, NAA15, NAA38, NAA60, NAA80, NAALADL1, NAB2,
NAE1, NAGPA, NANP, NAPEPLD, NAPRT, NARS2, NAT2, NATD1, NBAS, NBPF3, NBR1, NBR2, NCAM2, NCAPD2, NCAPD3, NCAPG, NCAPG2, NCAPH2, NCBP1, NCBP2, NCK1, NCKAP1L, NCOA7, NCOR1, NDC1,
NDFIP1, NDRG3, NDST1, NDUFA1, NDUFA10, NDUFA11, NDUFA12, NDUFA6, NDUFAB1, NDUFAF1, NDUFAF2, NDUFAF3, NDUFAF4, NDUFAF6, NDUFAF7, NDUFAF8, NDUFB11, NDUFB3, NDUFB6, NDUFB7, NDUFS5, NDUFS8, NDUFV1, NDUFV3, NEBL,
NECTIN3, NEDD4L, NEDD9, NEIL2, NEIL3, NEK10, NEK11, NEK2, NEK4, NEK5, NELFB, NEMP1, NEMP2, NENF, NEU4, NEURL1, NEURL1B, NEURL3, NF1, NF2, NFASC, NFAT5, NFATC2, NFATC4, NFE2,
NFKB1, NFKB2, NFKBIB, NFKBIZ, NFU1, NFXL1, NFYB, NGDN, NGRN, NHERF4, NHLRC1, NHLRC3, NICN1, NID1, NIFK, NIM1K, NINL, NIPA2, NIPBL, NIPSNAP1, NIPSNAP2, NIPSNAP3A, NIPSNAP3B, NIT1, NIT2,
NKAP, NKIRAS1, NKRF, NKX3-1, NLN, NLRP14, NLRX1, NME7, NME9, NMNAT1, NMRK1, NMT2, NMUR1, NOC2L, NOC3L, NOC4L, NOL11, NOL12, NOL3, NOL6, NOL7, NOL8, NOL9, NOP14, NOS1AP,
NOX5, NOXA1, NPAS2, NPAT, NPHP3-AS1, NPM2, NPM3, NPRL3, NPTN, NQO2, NR2C2AP, NR3C1, NR3C2, NR4A3, NRARP, NRBP2, NRDE2, NRF1, NRGN, NRSN2, NSD1, NSDHL, NSMAF, NSMCE2, NSMCE3,
NSMCE4A, NSRP1, NSUN2, NSUN3, NSUN7, NT5C3B, NT5DC3, NTAN1, NTAQ1, NTMT1, NTPCR, NUAK1, NUB1, NUBPL, NUCB2, NUDT12, NUDT13, NUDT14, NUDT17, NUDT18, NUDT2, NUDT21, NUDT5, NUDT7, NUF2,
NUFIP1, NUP107, NUP133, NUP155, NUP160, NUP205, NUP43, NUP54, NUP58, NUP62CL, NUSAP1, NYNRIN, OAS1, OAS2, OASL, OAT, OBI1, OBSL1, OCIAD2, ODAD2, ODAD4, ODC1, ODF2, ODF2L, ODR4,
OFD1, OGFOD3, OGFRL1, OGG1, OIP5, OIP5-AS1, OLA1, OLFML2B, OMA1, OPA3, OPHN1, ORAI2, ORC3, OSBP2, OSBPL3, OSBPL6, OSBPL8, OSBPL9, OSCP1, OSGEPL1, OSM, OSMR, OSTC, OSTF1, OSTM1,
OTOP3, OTUD1, OTUD4, P2RX4, P2RX6, P3H4, PAAF1, PABPC1, PABPC1L, PACC1, PACRGL, PACS2, PAF1, PAFAH1B3, PAFAH2, PAH, PAICS, PAK2, PAK6-AS1, PALB2, PALM3, PALS1, PALS2, PAM, PAM16,
PAN3, PAPOLA, PAPSS1, PAQR4, PAQR5, PAQR7, PAQR8, PARD6B, PARP10, PARP15, PARP16, PARP6, PARP9, PARPBP, PARVA, PATJ, PAXBP1, PAXBP1-AS1, PAXIP1, PAXX, PBLD, PBX3, PC, PCBD1, PCBD2,
PCCA, PCDH1, PCDH7, PCDH9, PCDHAC1, PCED1B, PCGF6, PCLAF, PCLO, PCMTD2, PCNA-AS1, PCNP, PCOTH, PCSK7, PCSK9, PDAP1, PDCD1, PDCD10, PDCD1LG2, PDCD2L, PDCD5, PDCL3, PDE4A, PDE4D, PDHA1,
PDHB, PDHX, PDIA5, PDP1, PDP2, PDRG1, PDSS2, PDXDC2P-NPIPB14P, PDZD11, PDZK1IP1, PDZRN3, PEAR1, PECR, PEG10, PEMT, PET100, PEX1, PEX11G, PEX13, PEX14, PEX19, PEX3, PEX39, PEX7, PFDN1,
PFDN5, PFKFB4, PFKM, PFN2, PGAM1, PGAM5, PGAP1, PGAP2, PGBD1, PGBD4, PGGHG, PGM2, PGM2L1, PGP, PGRMC1, PHC1, PHETA2, PHF14, PHKA1, PHKA2, PHLDA1, PHLDA2, PHLDB3, PHOSPHO1, PHTF1,
PHTF2, PI4KB, PIAS3, PIBF1, PID1, PIGA, PIGB, PIGF, PIGG, PIGH, PIGK, PIGM, PIGP, PIGU, PIGX, PIK3C3, PIK3CA, PIK3CG, PIK3IP1, PIK3R5, PIKFYVE, PILRB, PIMREG, PIN4, PINK1,
PIP4K2C, PIP4P2, PIR, PITPNB, PITPNM1, PITRM1, PITX1, PJA2, PJVK, PKD2, PKD2L2, PKHD1L1, PKIB, PKN1, PKN3, PLA2G12A, PLA2G4A, PLA2G4C, PLA2R1, PLAA, PLAAT2, PLAAT5, PLAG1, PLAGL1, PLAT,
PLBD2, PLCB1, PLCB2, PLCD3, PLCE1, PLCL1, PLCXD1, PLD1, PLD3, PLEK, PLEK2, PLEKHG6, PLEKHG7, PLEKHH2, PLEKHH3, PLEKHM1P1, PLEKHM3, PLEKHS1, PLGRKT, PLIN3, PLK1, PLPBP, PLRG1, PLS3, PLSCR1,
PLSCR3, PLXDC1, PLXNB1, PMEL, PMP22, PMS1, PMS2P1, PMS2P4, PMS2P5, PMVK, PNISR, PNKP, PNO1, PNPLA3, PNPLA4, PNRC2, PODN, PODXL, POFUT4, POGLUT3, POLA1, POLA2, POLDIP2, POLE3, POLE4,
POLH, POLL, POLM, POLR1A, POLR1F, POLR2D, POLR2F, POLR2H, POLR2I, POLR2J3, POLR2J4, POLR2K, POLR2M, POLR3E, POLR3G, POLR3H, POLR3K, POLRMT, POM121C, POM121L2, POMGNT2, POMP, POMT2, POMZP3, POP1,
POP4, POP7, POPDC1, PORCN, PPA1, PPARA, PPARGC1B, PPDPF, PPFIA1, PPFIA3, PPFIBP2, PPHLN1, PPIA, PPIB, PPIC, PPID, PPIH, PPIL1, PPIL6, PPM1F, PPM1H, PPM1J, PPM1L, PPP1CB, PPP1R13B,
PPP1R16B, PPP1R21, PPP1R3C, PPP1R3G, PPP1R42, PPP1R7, PPP1R9B, PPP2R3B, PPP2R5B, PPP2R5C, PPP2R5D, PPP2R5E, PPP3CA, PPP3CA-DT, PPP3CB, PPP5C, PPP6C, PPP6R3, PPWD1, PQBP1, PRAP1, PRC1, PRDM8, PRDX4, PRDX5,
PRECSIT, PRELID3A, PREX2, PRF1, PRH1-PRR4, PRICKLE1, PRICKLE2, PRIM2, PRIMPOL, PRKAA2, PRKACB, PRKAG2, PRKAR1A, PRKCB, PRKCE, PRKCI, PRKCQ, PRKCSH, PRKG1, PRKRA, PRKRIP1, PRMT2, PRMT5, PRMT9, PRORSD1P,
PROX1, PRPF3, PRPF39, PRPF40B, PRPF6, PRPS1, PRPS2, PRR12, PRR14, PRR29, PRR7, PRRG2, PRRG4, PRRT3, PRSS12, PRSS22, PRSS23, PRSS35, PRTFDC1, PRUNE1, PRUNE2, PRXL2A, PRXL2C, PSAT1, PSCA,
PSEN1, PSIP1, PSMA2, PSMA3-AS1, PSMB1, PSMB5, PSMC1, PSMC2, PSMC4, PSMD10, PSMD13, PSMD2, PSMD3, PSMD5, PSMD6, PSME3, PSME3IP1, PSME4, PSTPIP1, PSTPIP2, PTCD2, PTCD3, PTCH2, PTER, PTGDR2,
PTGER3, PTGER4, PTK2, PTK7, PTMS, PTPA, PTPDC1, PTPMT1, PTPN13, PTPN14, PTPN2, PTPN7, PTPRM, PTRH1, PTRH2, PTRHD1, PTTG1, PTTG1IP, PUS10, PUS3, PVT1, PWP1, PWP2, PWWP2A, PWWP2B,
PXMP2, PXMP4, PXT1, PYCR1, PYGL, PYHIN1, PYROXD1, PYROXD2, QARS, QPCT, QPCTL, QRFP, QRSL1, QSER1, QTRT1, QTRT2, R3HCC1, R3HCC1L, R3HDM4, RAB10, RAB12, RAB27A, RAB28, RAB29, RAB2B,
RAB3A, RAB3C, RAB3GAP2, RAB3IL1, RAB42, RAB4A, RAB4B, RAB4B-EGLN2, RAB5C, RAB9B, RABEP2, RABEPK, RABGAP1, RABGAP1L, RABGEF1, RABIF, RABL2A, RABL2B, RABL3, RAD1, RAD17, RAD21L1, RAD51, RAD51AP1, RAD51D,
RAD52, RAD54L, RAD9A, RAD9B, RADX, RAET1E, RAET1K, RAI14, RALB, RALBP1, RAMAC, RAMP2, RAN, RANBP2, RANBP3L, RANBP6, RAP1GAP, RAP1GDS1, RAP2B, RAP2C, RAPGEF2, RAPGEF5, RAPGEF6, RARG, RARRES1,
RARS2, RASA1, RASA2, RASD1, RASL11B, RASL12, RASSF2, RASSF5, RASSF8, RB1, RB1CC1, RBAK, RBAK-RBAKDN, RBFOX2, RBM10, RBM12B, RBM12B-AS1, RBM18, RBM19, RBM23, RBM24, RBM25, RBM26, RBM34, RBM38,
RBM41, RBM42, RBM43, RBM7, RBM8A, RBMS3, RBMX2, RBMXL1, RBSN, RCAN2, RCBTB1, RCC1L, RCHY1, RCN2, RCOR1, RCOR3, RDH14, RDM1, RECQL, RECQL5, REEP2, REEP3, REEP5, RELA, RELB,
RELL1, RELL2, REM1, RETREG1, RETREG3, REV1, REX1BD, RFC2, RFC3, RFC4, RFC5, RFNG, RFTN2, RFX3, RFXANK, RGL2, RGS11, RGS2, RGS9, RGS9BP, RHBDL2, RHBG, RHEBL1, RHNO1, RHOT1,
RHOV, RHPN1, RHPN1-AS1, RIBC1, RIBC2, RIC1, RIC3, RIDA, RILP, RILPL1, RIMKLB, RIN1, RINL, RIOK2, RIPK2, RIPOR2, RIT1, RITA1, RLF, RMC1, RMI2, RMND5A, RMND5B, RMP64, RNASEH1,
RND1, RNF113A, RNF135, RNF139, RNF141, RNF149, RNF157, RNF167, RNF170, RNF180, RNF182, RNF183, RNF187, RNF19A, RNF217-AS1, RNF223, RNF224, RNF25, RNF32, RNF32-DT, RNF4, RNF40, RNGTT, RNLS, RNU11,
RNU4ATAC, ROCK2, ROGDI, ROM1, ROPN1L, RPAP2, RPF2, RPGR, RPH3AL, RPL23AP53, RPL23AP7, RPL26L1, RPL32P3, RPL36, RPL36AL, RPL39L, RPN1, RPN2, RPP25, RPP25L, RPP30, RPP38, RPP38-DT, RPP40, RPRD1B,
RPS13, RPS15, RPS2, RPS23, RPS26, RPS2P32, RPS3A, RPS4Y1, RPS5, RPS6KA2, RPS6KA4, RPS6KB1, RPS7, RPUSD1, RRAGC, RRAGD, RRAS, RRBP1, RRM1, RRN3, RRN3P2, RRP1, RRP12, RRP15, RRP7A,
RRP9, RSF1, RSL1D1, RSPH1, RSPH4A, RSPRY1, RSRC1, RTF1, RTKN2, RTL6, RTL8A, RTN4IP1, RTRAF, RTTN, RUBCNL, RUFY2, RUNDC1, RUNDC3B, RUNX1, RUSC2, RWDD2A, RWDD3, RYK, S100A16, S100PBP,
S1PR1, S1PR4, SAC3D1, SACK1A, SACK1F, SACS, SAFB, SAFB2, SAMD1, SAMD15, SAMD4A, SAMD8, SAMD9, SAMHD1, SAMM50, SANBR, SAP130, SAP18, SAP30BP, SARS2, SASS6, SAV1, SAXO2, SBDS, SBDSP1,
SBF2, SCAF8, SCAMP1, SCAND1, SCAND3, SCARNA16, SCGB1C1, SCLT1, SCMH1, SCML1, SCML2, SCN4B, SCN9A, SCNM1, SCP2, SCPEP1, SCRIB, SCRN3, SCUBE2, SCYL1, SCYL2, SDAD1, SDC3, SDF2L1, SDHAF4,
SDHAP1, SDHAP2, SDHAP3, SDHD, SDR42E1, SDSL, SEC14L5, SEC16A, SEC16B, SEC22A, SEC22C, SEC23A, SEC24C, SEC31A, SEC61A2, SEC61B, SEC61G, SEC62, SEH1L, SELENOH, SELENOI, SELENON, SEMA3A, SEMA3G, SEMA4B,
SEMA4C, SEMA4F, SEMA5A, SEMA5B, SEMA6C, SENP1, SENP2, SENP5, SENP6, SENP7, SEPHS1, SEPSECS, SEPTIN10, SEPTIN7P2, SEPTIN7P9, SEPTIN8, SERAC1, SERBP1, SERGEF, SERHL2, SERINC1, SERINC3, SERINC4, SERPINA1, SERPINB8,
SERPINE2, SERTAD4-AS1, SESN1, SETD7, SETD9, SETDB1, SETDB2, SF1, SF3B2, SF3B5, SF3B6, SFMBT1, SFT2D2, SFXN2, SFXN4, SGCE, SGIP1, SGO1, SGO2, SGTA, SGTB, SH2D5, SH3BGR, SH3KBP1, SH3RF3,
SHBG, SHC3, SHFL, SHISA3, SHISA5, SHPK, SHPRH, SHROOM4, SHTN1, SIK2, SIRT1, SIRT2, SKA3, SKAP2, SKIC3, SKP2, SLAIN1, SLAIN2, SLC10A3, SLC11A2, SLC12A9, SLC15A3, SLC16A1, SLC16A10, SLC16A9,
SLC17A5, SLC18B1, SLC19A2, SLC1A1, SLC1A3, SLC1A4, SLC20A1, SLC22A15, SLC23A1, SLC23A3, SLC24A3, SLC25A1, SLC25A10, SLC25A11, SLC25A12, SLC25A14, SLC25A16, SLC25A21, SLC25A24, SLC25A27, SLC25A28, SLC25A34, SLC25A4, SLC25A40, SLC25A48,
SLC26A1, SLC26A2, SLC26A6, SLC27A1, SLC27A2, SLC29A2, SLC29A3, SLC2A10, SLC2A12, SLC2A4, SLC2A7, SLC30A4, SLC30A6, SLC30A7, SLC30A9, SLC31A1, SLC33A2, SLC34A2, SLC35A5, SLC35B1, SLC35B4, SLC35D4, SLC35E1, SLC35E2A, SLC35F5,
SLC35G2, SLC36A4, SLC37A2, SLC38A10, SLC38A6, SLC38A9, SLC39A11, SLC39A8, SLC39A9, SLC41A1, SLC43A2, SLC43A3, SLC44A3, SLC49A4, SLC4A11, SLC4A4, SLC51B, SLC52A3, SLC5A4, SLC5A6, SLC66A3, SLC67A2, SLC68A1, SLC6A12, SLC6A14,
SLC71A3P, SLC7A11, SLC7A7, SLC7A8, SLC7A9, SLC8A1, SLC9A2, SLC9A3-OT1, SLC9A6, SLC9A7, SLC9A8, SLC9A9, SLCO2B1, SLCO3A1, SLEAR, SLF2, SLFN12, SLFN12L, SLFN13, SLFN5, SLIRP-OT1, SLIT2, SLMAP, SLX4, SMAD4,
SMARCB1, SMARCC2, SMARCD1, SMC1A, SMC2, SMC5, SMCO4, SMG7, SMG7-AS1, SMG9, SMIM13, SMIM19, SMIM20, SMIM24, SMIM26, SMIM29, SMIM8, SMOX, SMPD1, SMPD2, SMPD4, SMU1, SMYD2, SMYD3, SMYD5,
SNAI2, SNAI3, SNCAIP, SNCG, SNF8, SNHG10, SNHG28, SNHG7, SNORA11B, SNORA21, SNORA26, SNORA37, SNORA3B, SNORA4, SNORA60, SNORA61, SNORA62, SNORA68, SNORA71E, SNORA81, SNORA9, SNORD101, SNORD12C, SNORD19, SNORD27,
SNORD29, SNORD32A, SNORD36B, SNORD45A, SNORD46, SNORD50B, SNORD51, SNORD54, SNORD58B, SNORD58C, SNORD59A, SNORD60, SNORD65, SNORD75, SNORD76, SNORD77, SNPH, SNRNP25, SNRNP40, SNRPC, SNRPD2, SNRPE, SNRPF, SNTA1, SNTB2,
SNU13, SNW1, SNX14, SNX15, SNX17, SNX24, SNX3, SNX32, SNX6, SNX8, SOAT1, SOCS1, SOCS4, SOCS7, SOD1, SOD2, SON, SORD, SOWAHB, SOWAHC, SOX12, SOX5, SP140L, SP2, SP5,
SPACA9, SPAG16, SPAG5, SPAG5-AS1, SPART-AS1, SPAST, SPATA25, SPATA4, SPATA6, SPATA7, SPATC1, SPC24, SPC25, SPECC1, SPEF2, SPEN-AS1, SPESP1, SPHK1, SPIB, SPICE1, SPIN2B, SPIN3, SPIN4, SPIRE1, SPMIP4,
SPNS1, SPON1, SPOUT1, SPPL2A, SPR, SPRY2, SPRYD7, SPSB3, SPTAN1, SPTBN5, SPTLC1, SPTLC2, SPTLC3, SPTY2D1, SQLE, SRBD1, SRCAP, SRD5A1, SRD5A3, SREK1IP1, SRGAP1, SRI, SRM, SRP14, SRP54,
SRP68, SRP72, SRP9, SRPK2, SRSF11, SRXN1, SSB, SSBP1, SSBP4, SSH2, SSH3, SSNA1, SSR4, SSUH2, SSX2IP, ST20, ST20-MTHFS, ST3GAL3, ST3GAL4, ST6GALNAC1, ST6GALNAC2, ST6GALNAC3, ST7, ST7-OT4, STAB1,
STAG3L2, STAG3L4, STAMBP, STARD10, STARD9, STAT5A, STAU2, STEAP2, STEAP4, STK25, STK26, STK32B, STK36, STMN1, STMP1, STPG1, STPG2, STRA13, STRBP, STRIP1, STRIP2, STRN, STRN3, STRN4, STUB1,
STUM, STX17, STX18, STX2, STX4, STX7, STX8, STXBP4, STXBP5, STXBP6, STYX, SUCLA2, SUCLG1, SUFU, SUGP1, SUGT1, SUGT1P1, SUGT1P3, SULF2, SULT1A2, SULT1C2, SULT1C4, SULT2B1, SUMF1, SUMO1,
SUMO3, SUPT20H, SUPV3L1, SUV39H1, SUZ12P1, SVBP, SVEP1, SVIL, SVIP, SWAP70, SWSAP1, SWT1, SYDE2, SYNC, SYNE4, SYNGR1, SYNGR4, SYNJ1, SYNRG, SYP, SYT11, SYTL3, SYTL4, SYVN1, TAB3,
TADA1, TADA2B, TAF1, TAF13, TAF1A, TAF1C, TAF1D, TAF2, TAF3, TAF4B, TAF5L, TAF6L, TAF7, TAF9B, TAGLN, TAOK1, TARS1, TARS2, TARS3, TASOR, TASOR2, TASP1, TBC1D1, TBC1D13, TBC1D14,
TBC1D19, TBC1D21, TBC1D23, TBC1D24, TBC1D25, TBC1D31, TBC1D32, TBC1D8B, TBC1D9B, TBCC, TBCCD1, TBCE, TBK1, TBL3, TBX6, TBXA2R, TCAIM, TCEAL1, TCEAL3, TCEANC, TCEANC2, TCF7L1, TCP1, TCP11L2, TCTN1,
TCTN2, TDG, TDP1, TDRD7, TDRKH, TEAD2, TEC, TECPR1, TEDC2, TEFM, TEKT3, TEKT4P2, TELO2, TENT2, TENT5D, TEPSIN, TERF1, TESK1, TEX22, TEX264, TEX30, TEX9, TFAM, TFB1M, TFCP2,
TFDP2, TFIP11, TGFB1, TGFBR1, TGFBRAP1, TGIF1, TGIF2-RAB5IF, THADA, THAP10, THAP12, THAP9, THBD, THEM4, THEM6, THG1L, THNSL2, THOC1, THOC6, THRB, THSD1P1, TICRR, TIGD2, TIGD4, TIGD7, TIMCC,
TIMM10B, TIMM13, TIMM17B, TIMM21, TIMM23, TIMM29, TIMM8A, TIMM8B, TIMM9, TIMP4, TINAG, TIPIN, TJP2, TK1, TKFC, TLCD3A, TLCD4-RWDD3, TLE1, TLE5, TLE6, TLK2, TLR1, TLR3, TLR6, TM2D1,
TM4SF4, TM4SF5, TM6SF2, TM9SF2, TMA16, TMBIM4, TMC5, TMC7, TMCC2, TMCO1, TMCO6, TMED1, TMED2, TMED3, TMED8, TMEM100, TMEM106A, TMEM106B, TMEM117, TMEM120A, TMEM120B, TMEM125, TMEM126B, TMEM135, TMEM138,
TMEM143, TMEM144, TMEM147, TMEM14B, TMEM150A, TMEM154, TMEM160, TMEM161A, TMEM161B, TMEM168, TMEM169, TMEM17, TMEM170B, TMEM175, TMEM177, TMEM184C, TMEM185A, TMEM185B, TMEM186, TMEM192, TMEM198, TMEM200B, TMEM201, TMEM204, TMEM205,
TMEM209, TMEM219, TMEM229A, TMEM230, TMEM232, TMEM234, TMEM237, TMEM250, TMEM252, TMEM255B, TMEM256, TMEM256-PLSCR3, TMEM258, TMEM263, TMEM267, TMEM272, TMEM38B, TMEM39B, TMEM41B, TMEM44, TMEM45A, TMEM50A, TMEM52, TMEM59, TMEM60,
TMEM67, TMEM68, TMEM86A, TMEM87A, TMEM87B, TMEM91, TMLHE, TMOD3, TMPPE, TMSB15B, TMSB4X, TMTC3, TMTC4, TMUB2, TMX2, TMX2-CTNND1, TMX4, TNFRSF11B, TNFSF8, TNFSF9, TNK1, TNKS2, TNPO3, TOGARAM1, TOMM20,
TOMM40, TOMM7, TOP1MT, TOP2B, TOP6BL, TOPBP1, TOPORS, TOR3A, TOX4, TP53, TP53BP2, TPD52L1, TPD52L2, TPGS1, TPGS2, TPI1P2, TPPP, TPR, TPRG1L, TPRKB, TPST2, TRAF6, TRAIP, TRAM1L1, TRANK1,
TRAP1, TRAPPC1, TRAPPC13, TRAPPC2, TRAPPC2B, TRAPPC2L, TRAPPC3, TRAPPC5, TRAPPC6B, TRAPPC8, TREML2, TRERF1, TRIAP1, TRIL, TRIM21, TRIM23, TRIM37, TRIM38, TRIM44, TRIM52, TRIM56, TRIM59, TRIM6-TRIM34, TRIM61, TRIM62,
TRIM68, TRIP11, TRMO, TRMT13, TRMT1L, TRMT2A, TRMT2B, TRMT5, TRMT6, TRMU, TRNAU1AP, TROAP, TRPC1, TRPC3, TRPC4, TRPM6, TRPM7, TRPV3, TRPV6, TRRAP, TSACC, TSC2, TSC22D3, TSEN15, TSEN34,
TSFM, TSG101, TSHR, TSLIG2, TSLIG3A, TSLIG3C, TSN, TSNARE1, TSNAX, TSNAX-DISC1, TSPAN15, TSPAN17, TSPAN5, TSPAN9, TSPYL1, TSPYL5, TSR3, TSSK6, TTBK2, TTC12, TTC13, TTC14, TTC16, TTC21B, TTC23L,
TTC27, TTC3, TTC31, TTC32, TTC39B, TTC39C, TTC8, TTC9, TTI1, TTLL1, TTLL13, TTLL5, TTLL6, TTLL7, TTLL9, TTPA, TTPAL, TTTY15, TTYH2, TUBA1B, TUBA1C, TUBB6, TUBBP5, TUBD1, TUBE1,
TUBG1, TUBGCP2, TUBGCP3, TUFM, TUG1, TULP2, TULP3, TUT1, TUT4, TVP23B, TVP23C, TVP23C-CDRT4, TWNK, TWSG1, TXLNB, TXLNG, TXN, TXNDC16, TXNDC17, TXNDC9, TXNL1, TXNL4B, TXNRD1, TXNRD3, TYK2,
TYMSOS, TYRO3, TYW2, TYW3, TYW5, U2AF1, U2SURP, UBA6, UBAC1, UBAC2-AS1, UBAP1, UBAP2, UBE2D1, UBE2D3, UBE2D4, UBE2E2, UBE2K, UBE2M, UBE2O, UBE2Q1, UBE2Q2, UBE2R2, UBE2S, UBE2T, UBE2W,
UBL5, UBL7, UBN1, UBR1, UBR4, UBR7, UBTD2, UBXN1, UBXN2A, UBXN7, UBXN8, UCK1, UCK2, UCKL1-AS1, UCP1, UFD1, UFL1, UGDH, UGGT2, UGP2, UGT1A6, UHRF2, ULBP3, ULK2, ULK3,
ULK4, UNC13D, UNC50, UNC5CL, UNC79, UPF2, UPF3A, UPF3B, UQCC1, UQCC5, UQCC6, UQCR11, UQCRB, UQCRC2, URB1, URB1-DT, URGCP, URM1, UROD, UROS, USB1, USE1, USF3, USP10, USP11,
USP13, USP2, USP20, USP27X, USP32, USP34, USP36, USP4, USP40, USP43, USP46, USP48, USP49, USP51, USP6NL, USP8, UST, UTP14A, UTP20, UTP25, UTP3, UTP6, UTS2B, UVSSA, UXS1,
UXT, VAMP3, VAMP7, VANGL2, VASN, VAV2, VBP1, VCF1, VCF2, VCL, VCPIP1, VCPKMT, VEGFA, VEZT, VIRMA, VKORC1, VKORC1L1, VLDLR, VMA12, VMA21, VMA22, VMAC, VMP1, VPS13B, VPS13D,
VPS26A, VPS26B, VPS26C, VPS29, VPS33A, VPS35L, VPS37C, VPS53, VRK2, VTA1, VTI1A, VTRNA1-1, VWA1, VWA5A, VWA8, VWCE, WAC, WAPL, WARS2, WASHC2A, WASHC2C, WASHC5, WASL, WBP11, WBP2NL,
WDFY2, WDFY3, WDFY3-AS2, WDHD1, WDPCP, WDR12, WDR18, WDR19, WDR20, WDR26, WDR33, WDR35, WDR38, WDR4, WDR41, WDR45, WDR45B, WDR55, WDR59, WDR77, WDR89, WDSUB1, WDTC1, WFDC2, WFDC3,
WIPI1, WNK1, WNT1, WNT9B, WWC2, WWC2-AS2, WWC3, WWOX, WWTR1, XAB2, XDH, XKR8, XPNPEP2, XPO1, XPO5, XPOT, XPR1, XRCC2, XRN2, YAE1, YAF2, YARS1, YARS2, YBX2, YES1,
YIF1B, YIPF1, YIPF2, YIPF3, YIPF4, YIPF6, YJU2, YJU2B, YME1L1, YPEL2, YPEL3, YRDC, YTHDF1, YWHAH-AS1, YY1, ZBED11, ZBED3, ZBED5, ZBED6, ZBED8, ZBTB1, ZBTB16, ZBTB17, ZBTB18, ZBTB20,
ZBTB21, ZBTB3, ZBTB39, ZBTB41, ZBTB42, ZBTB45, ZBTB49, ZBTB5, ZBTB7C, ZC3H12C, ZC3H13, ZC3H14, ZC3H15, ZC3H18, ZC3H8, ZC3HC1, ZC4H2, ZCCHC10, ZCCHC17, ZCCHC18, ZCCHC4, ZCRB1, ZDHHC1, ZDHHC12, ZDHHC14,
ZDHHC16, ZDHHC17, ZDHHC21, ZDHHC23, ZDHHC24, ZDHHC3, ZDHHC4, ZDHHC8, ZFAND1, ZFAND4, ZFAS1, ZFAT, ZFP1, ZFP2, ZFP28, ZFP3, ZFP30, ZFP36, ZFP37, ZFP41, ZFP62, ZFP64, ZFP69, ZFP69B, ZFP82,
ZFP90, ZFR, ZFYVE16, ZFYVE9, ZG16B, ZGRF1, ZHX2, ZKSCAN2, ZKSCAN7, ZKSCAN8, ZMIZ2, ZMPSTE24, ZMYM1, ZMYM5, ZMYND15, ZNF10, ZNF100, ZNF112, ZNF121, ZNF132, ZNF133, ZNF134, ZNF135, ZNF138, ZNF14,
ZNF140, ZNF142, ZNF143, ZNF146, ZNF148, ZNF155, ZNF160, ZNF165, ZNF169, ZNF17, ZNF174, ZNF18, ZNF180, ZNF181, ZNF189, ZNF195, ZNF197, ZNF20, ZNF204P, ZNF214, ZNF215, ZNF221, ZNF222, ZNF223, ZNF225,
ZNF226, ZNF229, ZNF230, ZNF233, ZNF234, ZNF235, ZNF239, ZNF24, ZNF248, ZNF25, ZNF250, ZNF253, ZNF254, ZNF256, ZNF257, ZNF26, ZNF260, ZNF263, ZNF266, ZNF271P, ZNF273, ZNF274, ZNF28, ZNF281, ZNF283,
ZNF284, ZNF286A, ZNF292, ZNF300, ZNF300P1, ZNF302, ZNF304, ZNF317, ZNF318, ZNF32, ZNF321P, ZNF322, ZNF324, ZNF324B, ZNF331, ZNF333, ZNF334, ZNF33A, ZNF343, ZNF345, ZNF35, ZNF350, ZNF354A, ZNF354B, ZNF354C,
ZNF358, ZNF366, ZNF367, ZNF37A, ZNF382, ZNF391, ZNF396, ZNF398, ZNF408, ZNF41, ZNF410, ZNF414, ZNF416, ZNF418, ZNF419, ZNF420, ZNF425, ZNF426, ZNF428, ZNF429, ZNF43, ZNF430, ZNF431, ZNF432, ZNF433,
ZNF438, ZNF44, ZNF440, ZNF442, ZNF45, ZNF451, ZNF454, ZNF461, ZNF462, ZNF468, ZNF470, ZNF471, ZNF473CR, ZNF480, ZNF484, ZNF486, ZNF487, ZNF490, ZNF491, ZNF496, ZNF497, ZNF500, ZNF501, ZNF502, ZNF506,
ZNF510, ZNF511, ZNF512, ZNF514, ZNF517, ZNF519, ZNF524, ZNF527, ZNF528, ZNF529, ZNF530, ZNF542P, ZNF543, ZNF544, ZNF546, ZNF547, ZNF551, ZNF555, ZNF557, ZNF559, ZNF559-ZNF177, ZNF561, ZNF564, ZNF566, ZNF568,
ZNF571, ZNF572, ZNF573, ZNF574, ZNF575, ZNF576, ZNF577, ZNF579, ZNF582, ZNF583, ZNF584, ZNF585A, ZNF585B, ZNF586, ZNF594, ZNF596, ZNF597, ZNF599, ZNF600, ZNF605, ZNF607, ZNF611, ZNF613, ZNF615, ZNF616,
ZNF618, ZNF619, ZNF620, ZNF621, ZNF622, ZNF623, ZNF624, ZNF628, ZNF629, ZNF630, ZNF641, ZNF653, ZNF658, ZNF660, ZNF662, ZNF665, ZNF667, ZNF668, ZNF669, ZNF670, ZNF670-ZNF695, ZNF671, ZNF674, ZNF675, ZNF677,
ZNF678, ZNF680, ZNF682, ZNF684, ZNF689, ZNF69, ZNF691, ZNF695, ZNF696, ZNF7, ZNF70, ZNF701, ZNF702P, ZNF706, ZNF71, ZNF711, ZNF714, ZNF717, ZNF721, ZNF724, ZNF726, ZNF737, ZNF738, ZNF74, ZNF749,
ZNF75A, ZNF761, ZNF763, ZNF765, ZNF767P, ZNF77, ZNF773, ZNF774, ZNF776, ZNF780A, ZNF780B, ZNF781, ZNF783, ZNF785, ZNF786, ZNF788P, ZNF789, ZNF79, ZNF790, ZNF791, ZNF792, ZNF793, ZNF800, ZNF808, ZNF81,
ZNF813, ZNF815P, ZNF829, ZNF83, ZNF830, ZNF835, ZNF844, ZNF845, ZNF846, ZNF85, ZNF850, ZNF862, ZNF875, ZNF876P, ZNF878, ZNF879, ZNF93, ZNFX1, ZNG1A, ZNHIT2, ZNHIT6, ZNRF2P2, ZPBP, ZPR1, ZRANB3,
ZRSR2, ZSCAN16, ZSCAN2, ZSCAN20, ZSCAN21, ZSCAN22, ZSCAN30, ZSCAN32, ZSWIM1, ZSWIM5, ZSWIM6, ZSWIM7, ZW10, ZWINT, ZXDA, ZXDB

Set: H3K9ac_Duodenum Mucosa
